Gene set: 15950496-Table3b
Species: Homo sapiens
Database: Harmonizome dataset GeneSigDB Published Gene Signatures
Study: PMID:15950496
Link: http://genesigdb.org/genesigdb/signaturedetail.jsp?signatureId=15950496-Table3b
Set type: PubMedID
Association: gene-PubMedID associations by PubMedID of publication reporting gene signature
Measurement: association by data aggregation

Genes (34):
- TXNRD1 (thioredoxin reductase 1)
- PTH1R (parathyroid hormone 1 receptor)
- MMP1 (matrix metallopeptidase 1)
- GDF5 (growth differentiation factor 5)
- A2M (alpha-2-macroglobulin)
- SCIN (scinderin)
- MMP13 (matrix metallopeptidase 13)
- JUN (Jun proto-oncogene, AP-1 transcription factor subunit)
- LIF (LIF interleukin 6 family cytokine)
- IL1B (interleukin 1 beta)
- TNFAIP6 (TNF alpha induced protein 6)
- NFKB1 (nuclear factor kappa B subunit 1)
- NOS2 (nitric oxide synthase 2)
- GDF10 (growth differentiation factor 10)
- HAPLN1 (hyaluronan and proteoglycan link protein 1)
- COL1A2 (collagen type I alpha 2 chain)
- BMP2 (bone morphogenetic protein 2)
- FOS (Fos proto-oncogene, AP-1 transcription factor subunit)
- DUSP6 (dual specificity phosphatase 6)
- NFKBIE (NFKB inhibitor epsilon)
- COL2A1 (collagen type II alpha 1 chain)
- FGFR2 (fibroblast growth factor receptor 2)
- COMP (cartilage oligomeric matrix protein)
- IL1A (interleukin 1 alpha)
- SPP1 (secreted phosphoprotein 1)
- MATN3 (matrilin 3)
- GREM1 (gremlin 1, DAN family BMP antagonist)
- CD44 (CD44 molecule (IN blood group))
- MATN2 (matrilin 2)
- COL10A1 (collagen type X alpha 1 chain)
- IL6 (interleukin 6)
- RELA (RELA proto-oncogene, NF-kB subunit)
- CFH (complement factor H)
- RUNX1 (RUNX family transcription factor 1)
